# Mobility Limitation

Organism: Rattus norvegicus
Source: Rat Genome Database disease ontology annotations
Evidence codes: ISO sequence orthology

Difficulty in walking from place to place.

Genes annotated directly (42):
- Adcy5 (adenylate cyclase 5): ISO from ClinVar PMID:28492532
- Arsa (arylsulfatase A): ISO from ClinVar PMID:10477432
- Bicd2 (BICD cargo adaptor 2): ISO from ClinVar PMID:23664116
- Capn3 (calpain 3): ISO from ClinVar PMID:15733273
- Clcn1 (chloride voltage-gated channel 1): ISO from ClinVar PMID:25741868
- Col11a1 (collagen type XI alpha 1 chain): ISO from ClinVar PMID:25741868
- Col6a2 (collagen type VI alpha 2 chain): ISO from ClinVar PMID:11381124
- Cyp27b1 (cytochrome P450, family 27, subfamily b, polypeptide 1): ISO from ClinVar PMID:25741868
- Dnm2 (dynamin 2): ISO from ClinVar PMID:16227997
- Dysf (dysferlin): ISO from ClinVar PMID:25741868
- Ebf3 (EBF transcription factor 3): ISO from ClinVar PMID:25741868
- Fa2h (fatty acid 2-hydroxylase): ISO from ClinVar PMID:15337768
- Fdxr (ferredoxin reductase): ISO from ClinVar PMID:25741868
- Hspb1 (heat shock protein family B (small) member 1): ISO from ClinVar PMID:18832141
- Hspb8 (heat shock protein family B (small) member 8): ISO from ClinVar PMID:25741868
- Ighmbp2 (immunoglobulin mu DNA binding protein 2): ISO from ClinVar PMID:14506069
- Itpr1 (inositol 1,4,5-trisphosphate receptor, type 1): ISO from ClinVar PMID:12824425
- Kcnt1 (potassium sodium-activated channel subfamily T member 1): ISO from ClinVar
- Kif1a (kinesin family member 1A): ISO from ClinVar PMID:25741868
- Msto1 (misato mitochondrial distribution and morphology regulator 1): ISO from ClinVar PMID:25741868
- mt-Atp6 (ATP synthase 6, mitochondrial): ISO from ClinVar PMID:19626676
- Myo7a (myosin VIIA): ISO from ClinVar PMID:25404053
- Nexmif (neurite extension and migration factor): ISO from ClinVar PMID:25741868
- Nubpl (NUBP iron-sulfur cluster assembly factor, mitochondrial): ISO from ClinVar PMID:23553477
- Ocrl (OCRL, inositol polyphosphate-5-phosphatase): ISO from ClinVar PMID:25741868
- Opa1 (OPA1, mitochondrial dynamin like GTPase): ISO from ClinVar PMID:25741868
- Pank2 (pantothenate kinase 2): ISO from ClinVar PMID:25741868
- Pigg (phosphatidylinositol glycan anchor biosynthesis, class G): ISO from ClinVar
- Pmp22 (peripheral myelin protein 22): ISO from ClinVar PMID:25741868
- Polr3b (RNA polymerase III subunit B): ISO from ClinVar PMID:25339210
- Pyroxd1 (pyridine nucleotide-disulphide oxidoreductase domain 1): ISO from ClinVar PMID:25741868
- Rp1 (RP1, axonemal microtubule associated): ISO from ClinVar PMID:11527933
- Scn2a (sodium voltage-gated channel alpha subunit 2): ISO from ClinVar PMID:18414213
- Spart (spartin): ISO from ClinVar PMID:18413476
- Spg11 (SPG11 vesicle trafficking associated, spatacsin): ISO from ClinVar PMID:19105190
- Sqstm1 (sequestosome 1): ISO from ClinVar PMID:25741868
- Srd5a3 (steroid 5 alpha-reductase 3): ISO from ClinVar PMID:21937992
- Syngap1 (synaptic Ras GTPase activating protein 1): ISO from ClinVar PMID:23161826
- Tbcd (tubulin folding cofactor D): ISO from ClinVar PMID:25741868
- Tfg (trafficking from ER to golgi regulator): ISO from ClinVar PMID:23479643
- Tgfbr2 (transforming growth factor, beta receptor 2): ISO from ClinVar PMID:25741868
- Tubg1 (tubulin, gamma 1): ISO from ClinVar PMID:25741868

Identifier: DOID:9007114
Synonyms: Ambulation Difficulties; Ambulation Difficulty; Ambulatory Difficulties; Ambulatory Difficulty; Difficulty Walking; Mobility Limitations
Parent terms: is a Signs and Symptoms
